Organism: Mus musculus
Source: miEAA, miRPathDB GO Biological process mature

microRNAs (8):
- mmu-miR-1b-3p
- mmu-miR-471-3p
- mmu-miR-412-3p
- mmu-miR-488-3p
- mmu-miR-151-5p
- mmu-miR-1983
- mmu-miR-669g
- mmu-miR-3097-5p

microRNA set: ion transport
